# ER-nucleus signaling pathway

Organism: Schizosaccharomyces pombe
Source: Gene Ontology annotations
Aspect: biological process
Evidence codes: IGI genetic interaction

The series of molecular signals that conveys information from the endoplasmic reticulum to the nucleus, usually resulting in a change in transcriptional regulation.

Genes annotated directly (1):
- cif1 (calnexin independence factor Cif1): involved in, IGI with cnx1 PMID:19351719

Further genes annotated to more specific terms (16):
cdc48 dsc1 dsc2 dsc3 dsc4 dsc5 gsk3 gsk31 hhp2 nro1 rbd2 scp1 sre1 ssp2 ubc4 ufd1

Identifier: GO:0006984
Synonyms: endoplasmic reticulum to nucleus signaling pathway; endoplasmic reticulum-nuclear signaling pathway; ER to nucleus signaling pathway; ER to nucleus signalling pathway; ER-nuclear signaling pathway; ER-nuclear signalling pathway
Parent terms: is a intracellular signal transduction
Child terms with annotated genes: SREBP signaling pathway (16)
